Etomidate
Homo sapiens, DSigDB

Evidence: approved drug, PubChem bioassay activity

Targets (24):
- CYP2C19 (cytochrome P450 family 2 subfamily C member 19): Potency 5.0119 uM
- GABRB3 (gamma-aminobutyric acid type A receptor subunit beta3)
- CYP1A2 (cytochrome P450 family 1 subfamily A member 2)
- GPR183 (G protein-coupled receptor 183)
- GABRP (gamma-aminobutyric acid type A receptor subunit pi)
- GABRA6 (gamma-aminobutyric acid type A receptor subunit alpha6)
- GABRG3 (gamma-aminobutyric acid type A receptor subunit gamma3)
- GABRG2 (gamma-aminobutyric acid type A receptor subunit gamma2)
- GABRB1 (gamma-aminobutyric acid type A receptor subunit beta1)
- CFTR (CF transmembrane conductance regulator)
- CYP11B2 (cytochrome P450 family 11 subfamily B member 2): IC50 0.0001 uM; IC50 0.0017 uM
- GABRA1 (gamma-aminobutyric acid type A receptor subunit alpha1): EC50 11.0 uM
- GABRQ (gamma-aminobutyric acid type A receptor subunit theta)
- CYP3A4 (cytochrome P450 family 3 subfamily A member 4): Potency 1.0 uM; Potency 0.7943 uM
- GABRA2 (gamma-aminobutyric acid type A receptor subunit alpha2)
- GABRA3 (gamma-aminobutyric acid type A receptor subunit alpha3)
- GABRA5 (gamma-aminobutyric acid type A receptor subunit alpha5)
- DRD2 (dopamine receptor D2)
- GABRD (gamma-aminobutyric acid type A receptor subunit delta)
- GABRA4 (gamma-aminobutyric acid type A receptor subunit alpha4)
- GABRE (gamma-aminobutyric acid type A receptor subunit epsilon)
- CYP11B1 (cytochrome P450 family 11 subfamily B member 1): IC50 0.0005 uM
- GABRG1 (gamma-aminobutyric acid type A receptor subunit gamma1)
- GABRB2 (gamma-aminobutyric acid type A receptor subunit beta2)
